# WAY-339781

Organism: Homo sapiens
Source: Probes & Drugs

Targets (5):
- ALDH1A1 (aldehyde dehydrogenase 1 family member A1): biochemical pActivity 4.5
- CHRNA3 (cholinergic receptor nicotinic alpha 3 subunit): cellular pActivity 4.88
- CHRNA4 (cholinergic receptor nicotinic alpha 4 subunit): cellular pActivity 5.02
- CHRNB2 (cholinergic receptor nicotinic beta 2 subunit): cellular pActivity 5.02
- CHRNB4 (cholinergic receptor nicotinic beta 4 subunit): cellular pActivity 4.88
